microRNA set: chr17 64500774 64501313
Species: Homo sapiens
Database: miEAA, miRBase Cluster precursor

microRNAs (2):
- hsa-mir-3064
- hsa-mir-5047
